GO term: 4-hydroxyphenylpyruvate decarboxylase activity
Species: Saccharomyces cerevisiae S288C
Database: Gene Ontology annotations
Description: Catalysis of the reaction: (4-hydroxyphenyl)pyruvate + H+ = (4-hydroxyphenyl)acetaldehyde + CO2.
Identifier: GO:0050546
Parent terms: is a carboxy-lyase activity
Aspect: molecular function
Evidence codes: EXP inferred from experiment; IEA electronic annotation; RCA reviewed computational analysis

Genes annotated directly (4):
- ARO10 (phenylpyruvate decarboxylase ARO10): enables, EXP PMID:21501384; IEA
- PDC1 (indolepyruvate decarboxylase 1): enables, RCA (part of L-tyrosine catabolic process; occurs in cytosol; has input hydron; has input 3-(4-hydroxyphenyl)pyruvate; has output (4-hydroxyphenyl)acetaldehyde)
- PDC5 (indolepyruvate decarboxylase 5): enables, RCA (part of L-tyrosine catabolic process; occurs in cytosol; has input hydron; has input 3-(4-hydroxyphenyl)pyruvate; has output (4-hydroxyphenyl)acetaldehyde)
- PDC6 (indolepyruvate decarboxylase 6): enables, RCA (part of L-tyrosine catabolic process; occurs in cytosol; has input hydron; has input 3-(4-hydroxyphenyl)pyruvate; has output (4-hydroxyphenyl)acetaldehyde)
